Gene list: phagocytic cup
Species: Homo sapiens
Database: Harmonizome dataset COMPARTMENTS Curated Protein Localization Evidence Scores
Description: An invagination of the cell membrane formed by an actin dependent process during phagocytosis. Following internalization it is converted into a phagosome. (Gene Ontology, GO_0001891)
Set type: cellular component
Association: protein-cellular component associations by integrating evidence from manual literature curation
Measurement: association by literature curation

Genes (14):
MEGF10, PIP5K1C, TRIP10, SNX5, CORO1A, RAC1, BIN2, CDC42SE2, RACK1, AIF1, ABCA7, TNF, LCP1, PEAR1
